Ehlers-Danlos syndrome musculocontractural type 2
Xenopus tropicalis, Alliance of Genome Resources disease annotations

An Ehlers-Danlos syndrome that is characterized by progressive multisystem fragility-related manifestations, including joint dislocations and deformities; skin hyperextensibility, bruisability, and fragility, with recurrent large subcutaneous hematomas; cardiac valvular, respiratory, gastrointestinal, and ophthalmologic complications; and myopathy, featuring muscle hypoplasia, muscle weakness, and an abnormal muscle fiber pattern in histology in adulthood, resulting in gross motor developmental delay and that has material basis in homozygous mutation in the DSE gene on chromosome 6q22.

Identifier: DOID:0080737
Synonyms: DSE-RELATED CONDITION; EDSMC2
Parent terms: is a autosomal recessive disease; is a arthrogryposis multiplex congenita; is a clubfoot; is a Ehlers-Danlos syndrome; is a Adducted Thumbs Syndrome
Evidence codes: IEA electronic annotation

Associated genes (1):
- dse (dermatan sulfate epimerase): implicated via orthology, IEA based on DSE (Hsa)
